GO term: keratan sulfate proteoglycan catabolic process
Species: Rattus norvegicus
Database: Gene Ontology annotations
Description: The chemical reactions and pathways resulting in the breakdown of keratan sulfate proteoglycans, which consist of a core protein linked to a keratan sulfate glycosaminoglycan. The keratan sulfate chain is composed of the repeating disaccharide unit beta-(1,4)-N-acetyl-D-glucosamine-beta-(1,3)-galactose, both of which can be sulfated.
Identifier: GO:0042340
Synonyms: keratan sulfate breakdown; keratan sulfate catabolism; keratan sulfate degradation; keratan sulphate catabolic process; keratan sulphate catabolism
Parent terms: is a proteoglycan catabolic process; is a keratan sulfate proteoglycan metabolic process
Aspect: biological process
Evidence codes: IDA direct assay; IEA electronic annotation; ISO sequence orthology

Genes annotated directly (2):
- Glb1 (galactosidase, beta 1): involved in, IEA; ISO
- Gns (glucosamine (N-acetyl)-6-sulfatase): involved in, IDA PMID:3161730
